Transcription factor: ZNF433 (zinc finger protein 433)
Species: Homo sapiens
Database: ChEA3 tissue library, hematopoietic
Content: genes co-expressed with the factor in samples of this tissue

Co-expressed genes (300):
SYF2P2, SUSD4, ANKRD31, BANF1P2, RP11-303G3.6, NUP35, ARL2BPP7, BEND5, RP11-550I15.1, SPOCK3, KRTAP21-4P, OR6C5P, TVP23BP2, FOXC2, SEPTIN14P12, PGAP2, GTF3AP1, TPTE2P1, TMEM38B, ARL5AP4, RPL5P5, CHEK2P3, NDUFB4P5, ARL2BPP3, PPP1CB,
GOLGA6L7, RP11-123C5.5, RP11-588L15.1, TIGAR, RP11-404K5.2, DCANP1, TMEM204, SMPD1, MPL, RP11-386M24.1, PIGH, ARL5AP2, TLE3, SMIM22, TPM3P6, UGT1A7, TMEM225, SLC25A30, AC002486.2, GPR21, MTUS2, FRG1EP, RP11-133L14.2, THAP3, RP11-175P13.3,
RP11-402G3.6, CBX3P9, RP11-52B19.10, TUBB4AP1, PSPC1P2, CCDC93, OR13I1P, GSTM4, RP11-139K1.2, CTSV, SPRYD7, PNPLA5, GRK7, PIGR, LRRC42, SEPTIN14P1, RP11-98E6.1, RP11-359P18.1, PTBP2, DOCK5, GSTP1P1, RPL26P30, FMO3, LRRC49, ID2,
RGPD5, ENHO, TAAR8, TMEM256P1, PROX1, STK32B, AC008746.10, OTUD6A, GOLGA2P6, PLA2G4C, FLT3LG, C1QTNF2, AC004006.2, PER2, UCP1, NALF1, RP11-263C24.3, RP11-617J18.1, CHRNB4, KCTD19, RP11-460N11.2, SARM1, RP11-54C4.2, TSTD1, ALG10B,
SNRPEP5, SPSB4, CCDC39, RP11-129O7.2, MIR1915HG, LLNLF-187D8.1, SNAP23, CTB-96E2.2, KDM5A, SNRPEP7, USF3, TBC1D30, MTCYBP15, AC254560.1, C1orf56, CRTC3, RP11-395L14.17, RP5-864K19.6, ADAMTS7P4, EAPP, DNAH7, B3GALT5, MLXIPL, AC006335.2, DRAXIN,
PHTF1, GTF2IRD2P1, ORC1, NBPF4, PRELP, RP11-438N5.2, STK33P1, METTL21EP, PAXIP1, ATP8A2, ZNF529, S100PBP, KIRREL3, AC073052.1, SCRG1, RP11-665C16.1, SNRPEP10, ELMO1, CCT5P2, EEA1, AC254788.1, NHLRC2, JMJD6, RP11-369K16.1, SENP5,
RPS11P7, RNF217, MESP2, ZNF355P, PRELID3A, MRTFB, ERN2, RP11-493L12.6, ARHGAP42P4, MAS1, DUOX1, CTD-2206N4.4, KIF19, PZP2P, PDE4C, TOR1AIP2, RPS15AP16, GGT6, FAM181B, NT5DC3, RP11-446E24.4, CAMTA1, ZC3H11B, MCTP1, GAPDHP45,
RP11-484L7.1, KB-67B5.12, TINCR, RP1-182O16.2, SLC20A1, RP11-110I1.5, RP11-33O4.2, RP11-276H19.4, NPM1P22, FGD5P1, FFAR4, HSPA8P15, RP11-109N23.5, OLFM3, RP11-504G3.4, AKR7L, FRG1BP, HMGN2P19, CA6, ZDHHC13, LLPH, SMPDL3B, UPF3B, NPFFR1, ZBTB24,
OSBPL2, TES, SLC52A1, UBE2L4, ZNF33B, STRN3, MLF1, NAP1L4P3, RPL21P122, GBP6, KCNK10, TXNL1, RPS2P44, YBX1P4, TMEM38A, MYH7B, BANF2, RP11-401E9.3, SLC7A14, NEK1, RP11-346J10.2, WNT9A, FAM169BP, EPS8L2, AMOT,
FBXO16, KCNK3, TNNT2, MAGEB10, RP1-154J13.2, RP1-278E11.3, LRMDA, AL132640.1, CHIAP2, RP11-566K19.5, RPS3AP26, TIMM17A, BSND, TCF23, CHRAC1, CYP2S1, LRRC36, FARP1, RPL15P3, ZNF843, NFIB, EIF2S3, CYP1A2, EEF1A1P22, RHOQP1,
CRB3, CCDC40, TMEM191C, SMIM15, RERG, CFAP221, MOGAT3, SEPTIN4, RIMS2, TTC16, RP11-411B6.6, RPL10P15, AC004074.4, AC012454.4, CNEP1R1, CPA4, RP11-733D4.2, KRT17P7, SLC9B1, MIR9-1HG, IL17RD, CFTR, MRPL9, RTCA, CDC14B,
LASP1NB, DMBT1L1, TPRKB, AASDH, ATP6V0E1P1, CCDC198, ZNF774, IGSF1, RP11-543B16.1, AL049794.1, PTK2, TMEM14A, PZP, EIF1P5, RPSAP32, APOO, CMB9-22P13.1, NECTIN4, CGA, ZNF195, RP11-546B8.5, SNRPEP4, CDCA3, CPT1C, STRADBP1
